Compound: GR 46611
Species: Homo sapiens
Database: Probes & Drugs

Targets (8):
- ALDH1A1 (aldehyde dehydrogenase 1 family member A1): biochemical pActivity 4.35
- NPSR1 (neuropeptide S receptor 1): biochemical pActivity 6.8
- HTR1B (5-hydroxytryptamine receptor 1B): cellular pActivity 9.7
- LMNA (lamin A/C): biochemical pActivity 5.2
- NFO: biochemical pActivity 4.9
- HTR1D (5-hydroxytryptamine receptor 1D): biochemical pActivity 6.98; cellular pActivity 9.52
- HTR1A (5-hydroxytryptamine receptor 1A): cellular pActivity 8.89
- PMP22 (peripheral myelin protein 22): biochemical pActivity 4.07
